Disease: Diaphyseal medullary stenosis-bone malignancy syndrome
Species: Homo sapiens
Database: Orphanet rare diseases and associated genes
Description: Diaphyseal medullary stenosis with malignant fibrous histiocytoma is a very rare autosomal dominant bone dysplasia/cancer syndrome characterized clinically by bone infarctions, cortical growth abnormalities, pathological fractures, and development of bone sarcoma (malignant fibrous histiocytoma).
Identifier: ORPHA:85182
Parent terms: is a Primary bone dysplasia with increased bone density; is a Genetic bone tumor; is a Rare bone tumor

Associated genes (1):
- MTAP (methylthioadenosine phosphorylase): disease-causing germline mutation(s)
